GO term: rRNA primary transcript binding
Species: Caenorhabditis elegans
Database: Gene Ontology annotations
Description: Binding to an unprocessed ribosomal RNA transcript.
Identifier: GO:0042134
Synonyms: pre-rRNA binding
Parent terms: is a rRNA binding
Aspect: molecular function
Evidence codes: IBA biological aspect of ancestor; IEA electronic annotation

Genes annotated directly (2):
- ZK795.3 (Brix domain-containing protein ZK795.3): enables, IEA; IBA
- F44G4.1 (Brix domain-containing protein F44G4.1): enables, IEA; IBA
